Relations of Homo sapiens ARSD in curated interaction databases, through Pathway Commons

ARSD interacts with ARSL (BioGRID) [PMID 33961781]; TRIM67 (BioGRID) [PMID 36215168].